fewer eggs laid WBPhenotype:0001905
Caenorhabditis elegans, WormEnrichr library Phenotypes WormBase 2018

Set type: genes associated with a phenotype

Genes (38):
abts-1, ama-1, B0035.20, C36B1.14, chp-1, cpl-1, egl-8, elo-2, F39B2.5, fat-2, fat-6, gex-2, gex-3, hach-1, madd-2, mdt-15, mev-1, mtcu-1, mtcu-2, mttu-1, pkc-1, rpac-40, rpb-2, rpb-3, rpb-5,
rpc-1, rpc-2, rpc-25, rpoa-2, sbp-1, sdhb-1, sdhd-1, ser-1, spp-5, tftc-3, tph-1, wve-1, ZK1290.18
